# positive regulation of endothelial cell apoptotic process

Organism: Homo sapiens
Source: miEAA, miRPathDB GO Biological process mature

microRNAs (4):
- hsa-miR-155-5p
- hsa-miR-182-5p
- hsa-miR-34a-5p
- hsa-miR-590-5p
